# rno-miR-181c-5p

Organism: Rattus norvegicus
Source: miRDB v6.0
Method: targets predicted by MirTarget, scored from 50 to 100; a score above 80 is most likely real

Predicted targets, score 80 to 90 (106):
- Sema4g (semaphorin 4G)
- Gpsm1 (G-protein signaling modulator 1)
- Cul3 (cullin 3)
- Rad21 (RAD21 cohesin complex component)
- Arl13b (ARF like GTPase 13B)
- Epc2 (enhancer of polycomb 2)
- Ralgapb (Ral GTPase activating protein non-catalytic subunit beta)
- Ccnj (cyclin J)
- Rassf2 (Ras association domain family member 2)
- Msantd3 (Myb/SANT DNA binding domain containing 3)
- Phlda1 (pleckstrin homology-like domain, family A, member 1)
- Cntn4 (contactin 4)
- Klf15 (KLF transcription factor 15)
- Tmeff1 (transmembrane protein with EGF-like and two follistatin-like domains 1)
- Clvs1 (clavesin 1)
- Mfsd6 (major facilitator superfamily domain containing 6)
- Grb10 (growth factor receptor bound protein 10)
- S1pr1 (sphingosine-1-phosphate receptor 1)
- Ptpn4 (protein tyrosine phosphatase, non-receptor type 4)
- Birc6 (baculoviral IAP repeat-containing 6)
- Nipal4 (NIPA-like domain containing 4)
- Atp2b2 (ATPase plasma membrane Ca2+ transporting 2)
- Tnf (tumor necrosis factor)
- Ano1 (anoctamin 1)
- Sel1l (SEL1L adaptor subunit of SYVN1 ubiquitin ligase)
- Tm9sf4 (transmembrane 9 superfamily member 4)
- Cnot6l (CCR4-NOT transcription complex, subunit 6-like)
- Lats1 (large tumor suppressor kinase 1)
- Per2 (period circadian regulator 2)
- Mybl1 (MYB proto-oncogene like 1)
- Heca (HECA ribonucleoprotein granule regulator)
- Cdon (cell adhesion associated, oncogene regulated)
- Igf2bp2 (insulin-like growth factor 2 mRNA binding protein 2)
- Il1a (interleukin 1 alpha)
- Usp42 (ubiquitin specific peptidase 42)
- Ly49s5 (Ly49 stimulatory receptor 5)
- Rassf1 (Ras association domain family member 1)
- Tcerg1 (transcription elongation regulator 1)
- Pnisr (PNN interacting serine and arginine rich protein)
- Plcl2 (phospholipase C-like 2)
- Hook1 (hook microtubule-tethering protein 1)
- Samhd1 (SAM and HD domain containing deoxynucleoside triphosphate triphosphohydrolase 1)
- B4galt1 (beta-1,4-galactosyltransferase 1)
- Palb2 (partner and localizer of BRCA2)
- Ifi44 (interferon-induced protein 44)
- Chmp1b (charged multivesicular body protein 1B)
- Gpr22 (G protein-coupled receptor 22)
- Cttnbp2nl (CTTNBP2 N-terminal like)
- Hdip1 (HDAC and MIER1 interacting protein 1)
- Rabgef1 (RAB guanine nucleotide exchange factor 1)
- Bcl2l11 (Bcl2-like 11)
- Zfp280d (zinc finger protein 280D)
- Tnfaip1 (TNF alpha induced protein 1)
- Six4 (SIX homeobox 4)
- Cluh (CLUH binding protein of NUMT mRNA)
- Tbpl1 (TATA-box binding protein like 1)
- Ppp3r1 (protein phosphatase 3, regulatory subunit B, alpha)
- Tnfrsf11b (TNF receptor superfamily member 11B)
- Derl1 (derlin 1)
- Vrk3 (VRK serine/threonine kinase 3)
- Ythdf3 (YTH N6-methyladenosine RNA binding protein F3)
- Ttc4 (tetratricopeptide repeat domain 4)
- Lrrc32 (leucine rich repeat containing 32)
- Hsp90b1 (heat shock protein 90 beta family member 1)
- Fbxo33 (F-box protein 33)
- Tmed4 (transmembrane p24 trafficking protein 4)
- Taf9b (TATA-box binding protein associated factor 9b)
- Zbtb43 (zinc finger and BTB domain containing 43)
- Cdc40 (cell division cycle 40)
- Mb21d2 (Mab-21 domain containing 2)
- E2f7 (E2F transcription factor 7)
- Cxcl10 (C-X-C motif chemokine ligand 10)
- Cdc42bpa (CDC42 binding protein kinase alpha)
- Mitf (melanocyte inducing transcription factor)
- Abtb2 (ankyrin repeat and BTB domain containing 2)
- B3galt5 (Beta-1,3-galactosyltransferase 5)
- C2cd5 (C2 calcium-dependent domain containing 5)
- Lsm14a (LSM14A mRNA processing body assembly factor)
- Tcf7l2 (transcription factor 7 like 2)
- Klhl29 (kelch-like family member 29)
- Rsph14 (radial spoke head 14 homolog)
- Dnajc21 (DnaJ heat shock protein family (Hsp40) member C21)
- Wwc2 (WW and C2 domain containing 2)
- Wnk1 (WNK lysine deficient protein kinase 1)
- Zdhhc7 (zDHHC palmitoyltransferase 7)
- Ipmk (inositol polyphosphate multikinase)
- Bmp5 (bone morphogenetic protein 5)
- Lin28a (lin-28 RNA binding posttranscriptional regulator A)
- Zfp867 (zinc finger protein 867)
- Poglut3 (protein O-glucosyltransferase 3)
- Ppp1r2 (protein phosphatase 1, regulatory (inhibitor) subunit 2)
- Ubp1 (upstream binding protein 1)
- Reck (reversion-inducing-cysteine-rich protein with kazal motifs)
- Tspan13 (tetraspanin 13)
- Pbsn (probasin)
- Xpo7 (exportin 7)
- Cd226 (CD226 molecule)
- Klf6 (KLF transcription factor 6)
- Sec24c (SEC24 homolog C, COPII component)
- Lmo1 (LIM domain only 1)
- Scamp2 (secretory carrier membrane protein 2)
- Carm1 (coactivator-associated arginine methyltransferase 1)
- Txndc12 (thioredoxin domain containing 12)
- Sim1 (SIM bHLH transcription factor 1)
- Ly86 (lymphocyte antigen 86)
- Kank1 (KN motif and ankyrin repeat domains 1)

Predicted targets, score 90 to 100 (66):
Acsl4, Cbx7, Ccp110, Crebrf, Cyp7a1, Dlg2, Entpd6, Epha4, Esm1, Fign, Gabra1, Gata6, Gls, Golga1, Gskip, Hopx, Htr1f, Lrba, Mageb16, Man2a1, Mier3, Mmp14, Morc3, Nexmif, Nfat5,
Nln, Nova1, Pabir2, Patl1, Pcdha4, Pdap1, Phf20l1, Pi4k2b, Ppfia1, Ppm1b, Prkcd, Prox1, Prtg, Rbbp7, Rnf34, Rnmt, Scd, Sik3, Slc7a11, Slc9a3, Slf2, Slitrk1, Sp100, Spire1, Spp1,
Spry4, Srsf7, Tada2b, Tm6sf1, Tmem165, Tnpo1, Trak1, Trim2, Ttc39b, Ube2b, Ubl3, Usp33, Zbtb4, Zfp286a, Zfp36l2, Zic2
